Organism: Drosophila melanogaster
Source: FlyBase phenotype annotations (phenotypic class, or the anatomical structure affected)

Genes whose perturbation gives this phenotype (2):
- ham (hamlet): ham<1> (somatic clone) PMID:22197833
- rn (rotund): rn<tod> PMID:24268416

Phenotype: antennal basiconic sensillum ab6
Small antennal basiconic sensillum innervated by the dendrites of two olfactory receptor neurons, expressing Or13a and Or46aB (Couto et al., 2005; Grabe et al., 2016; Benton et al., 2025). There are more of these sensilla in females than males (Grabe et al, 2016).
Identifier: FBbt:00067060
Synonyms: antennal intermediate sensillum ai1
Parent terms: is a small basiconic sensillum of antennal segment 3
